# TRA2A HepG2

Organism: Homo sapiens
Source: ENCODE eCLIP, as collected in the RBP Gene Set Collection v1.0
Content: genes whose RNA carries reproducible eCLIP peaks of the protein in the named cell line

Bound RNAs (460):
RNF213, HNRNPAB, H1-4, STAG3L5P-PVRIG2P-PILRB, MYH9, ARID4B, GNAS, DIDO1, ZFP91-CNTF, DHRS2, CREBBP, IGF2BP1, ATP5F1C, ANP32B, YTHDC1, HSPA5, SMARCA4, CDK5RAP2, SZT2, RPS15, HMGN1, RBM25, RPL26, HLF, NARS1,
WDR70, ARL6IP4, RPL11, ATAD2, KLHDC4, OS9, TNRC6A, LARP1, USO1, SLC38A2, RNU6-9, OGT, LUC7L2, MAP4K4, FAM169A, RPS13, IWS1, BRD4, GTF2E2, HNRNPU, EIF4E2, EIF2S2, ARHGAP18, LAMB1, ANKRD11,
PRRC2C, HSP90AB1, CALD1, AKR1B10, ALB, SNRPD1, PKP4, EIF4G1, WDR59, CALM2, SAT1, SEC23IP, NPM1, HNRNPA3, SSB, YBX3, RAB11FIP3, TPM3, PEG3, RBM6, ZC3H15, CTR9, SAP30BP, SUPT5H, NUCLEOLIN,
THOC2, BAZ1B, TRA2A, AP3D1, DNAJC7, ABCC2, PDXDC2P-NPIPB14P, UBE3C, GTF2F1, AFP, PDIA4, APOB, DHX16, ZIM2, ZFP91, TACC1, PRPF6, GPC3, OSBPL9, HSPA8, APP, ANKRD26, SFPQ, TRIM44, SRSF4,
WDR43, TRIM24, UBXN4, UTRN, HDGF, PGK1, ERICH1, RPL41, ACSL4, FKBP10, CENPB, ZNF326, CARS1, USP7, NAP1L4, USP36, RPL17, SEC62, NCBP3, BAZ1A, MATR3, HUWE1, FGL1, EIF5B, MIA2,
COPA, H1-0, PPP1R12A, METAP2, G3BP1, MORF4L2, AFMID, TCOF1, HSP90AA1, TCERG1, PIEZO1, RSRC2, GIGYF2, PTMA, DDX21, ATP5ME, KTN1, ZNF652, SNX5, KIF21A, PDXDC1, GMDS, GSPT1, LMO7, SSR1,
TMX4, TVP23C, PPM1G, TBCA, DNAJC2, ARPP19, WDR12, COL27A1, ESF1, PAIP2, PURPL, BRD9, STAG3L5P, CBX3, SEPTIN2, BRD3, HECTD1, HNRNPM, XRCC6, TIMELESS, RPS25, ASGR1, STAU1, HDAC2, VIRMA,
CHD8, PSME3IP1, KMT2E-AS1, KCNQ1OT1, SERBP1, CSNK1A1, C5, CHDH, GGA1, SF3B1, SPRED2, CLU, LUC7L3, TARS1, ZMYND8, RBM39, EHMT2, TOP1, SNTB1, PHF23, APLP2, RSL1D1, CHD4, UPF2, SEC63,
RPLP2, KAT6B, H1-2, DCAF8, ITPR2, SRRM2, PCNP, ARGLU1, TNRC6B, EIF3A, GOLGA4, SUPT16H, SRSF3, ILF2, NDUFB8, ADD1, SMARCC1, PSMA7, DYNC1I2, PHIP, ATRX, TRAPPC12, DDX5, RAB3GAP1, BIRC2,
RBM28, SRSF2, NR1H4, SET, HNRNPK, LUC7L, TAF1D, TPX2, ZMAT2, PROC, THRAP3, RPL14, NOP56, NUDCD3, ANP32A, CHD2, ITIH2, SMARCA1, ABCF1, ASPH, SRPK1, DSP, NRBP1, ACBD3, SUPT6H,
SLC26A6, DEK, PTPRK, SAMD1, RANBP2, RWDD1, SNORD14B, GTPBP4, FMC1-LUC7L2, SLC39A7, FMNL2, ACSM3, SNF8, BRD8, CANX, GNL3, ZNF638, OGA, ZNF146, KNOP1, TRA2B, IK, ROCK2, BCLAF1, STT3B,
USP34, RBM33, SNRNP200, CLK1, U2SURP, SQSTM1, PFDN4, ORMDL1, SNORD14D, FNDC3B, RABL6, NFATC2IP, KMT2B, NCOR1, PRP4K, PRPF38B, CEP95, POLR3D, DYNC1H1, UBR5, LRRFIP1, SMC1A, HISLA, HNRNPR, TTC3,
ARHGAP5, NOP58, HDLBP, RPS24, VEGFA, LRRC59, TPR, EHBP1, UQCRC2, ANKRD17, PCBP2, NKTR, ARIH2, SART3, PAH, PHF14, SEC31A, RRBP1, ASXL1, ZRANB2, SNORD14C, ANXA5, QKI, PSME1, PCM1,
H2BC15, CHD1L, DSTN, HNRNPC, XRCC5, CALR, MRPS5, SRRM1, NKD1, MYO10, MTDH, PRPF40A, PPP4R3A, EPB41L2, SF3B2, PDXDC2P, FTCD, PMM2, SETD5, NASP, EIF3D, NAP1L1, TMEM41B, DAXX, HSP90B1,
EIF4G2, C11orf58, CASC3, GOLGB1, BAZ2A, ANP32E, RPS6KA3, IPO7, PUM2, HNRNPA2B1, TOX3, HP1BP3, RPS6, STRN3, SF3A3, CCNL2, TFPI, NUDC, TRIP12, HSP90AB2P, AHSA2P, SOS1, SEPTIN10, MPHOSPH10, RPL5,
ZFR, PRKCSH, TAF15, GCFC2, PDIA3, EIF5, FAM114A1, CCAR1, SENP6, ANKHD1-EIF4EBP3, EIF3J, MAT1A, FNBP4, HSPA9, MCM3, PRKAR1A, ANKHD1, MSH6, NCBP2, AAMP, DYNC1LI2, ARID1A, SRSF11, UBR4, SAFB2,
TVP23C-CDRT4, PTMS, IARS1, MLEC, PPP4R2, RPL7, CNOT1, YWHAE, ELL2, MTREX, ZHX2, GLMP, AFDN, COL18A1, PNN, BPTF, SON, KANK1, H2BC4, TPD52L2, MLLT6, LUCAT1, NUCKS1, PUS7, NBPF15,
SUZ12P1, GTF3C1, RANGAP1, PNISR, EWSR1, TAF13, ZKSCAN1, DHCR24, DKC1, NRDC, SAFB, MALAT1, FAM177A1, G3BP2, MDM2, SDC2, ZFC3H1, G2E3, MIER1, RPL17-C18orf32, ILF3, GTF3C3, ACIN1, RAD21, PELP1,
UBE2Q2P1, RPL4, HBP1, HMGB2, UBN1, EIF2B4, PPP4R3B, CHD6, NONO, TOP2A
